Organism: Homo sapiens
Source: Harmonizome dataset DISEASES Experimental Gene-Disease Association Evidence Scores
Set type: disease
Association: gene-disease associations by integrating evidence from experimental studies
Measurement: genetic association by data aggregation from genome-wide association and other genetic association studies

Genes (55):
AR HLA-DQA2 RAET1L NOTCH4 ULBP3 PAX1 CTLA4 HDAC9 IL2RA VWA7 ICOS WHR1 TARDBP CFB SPPL2C TNXB ATF6B SETBP1 IL21 ERBB3 IKZF4 HLA-DOB SUOX BLTP1 RPS26
EHMT2 HLA-DQA1 RAB5B BAG6 SKIC2 CCDC88B ADAD1 MICA STX17 CDK2 IL2 BAD PTPN2 IER3 SLC44A4 LY6G6C MPIG6B PRDX5 MUCL3 APOM RPS6KA4 C6orf15 IL13 PFKFB3 HSPA1L
PRRC2A RASAL2 SPTLC1 ZNF407 CAMTA1

Set: hypotrichosis
A hair disease that is characterized by sparse hair on the scalp resulting from abnormal hair follicle development and has_material_basis in mutations in proteins involved in hair growth, division or proliferation of cells within hair follicles. (Human Disease Ontology, DOID_4535)
